# Parkinson's disease 21

Organism: Rattus norvegicus
Source: Rat Genome Database disease ontology annotations
Evidence codes: ISO sequence orthology

A late onset Parkinson's disease characterized by autosomal dominant inheritance and mean age of onset at 67 years.

Genes annotated directly (1):
- Dnajc13 (DnaJ heat shock protein family (Hsp40) member C13): ISO from ClinVar PMID:25393719

Identifier: DOID:0111251
Synonyms: PARK21; Parkinson disease 21; Parkinson disease type 21
Parent terms: is a autosomal dominant disease; is a late onset Parkinson's disease
